Disease: Diffuse Brain Injuries
Species: Rattus norvegicus
Database: Rat Genome Database disease ontology annotations
Description: Brain injuries occurring over a wide area instead of specific focal area.
Identifier: DOID:9004442
Synonyms: Diffuse Axonal Brain Injury; Diffuse Brain Injury; Diffuse Cerebral Injuries; Diffuse Cerebral Injury
Parent terms: is a Brain Injuries
Child terms with annotated genes: Diffuse Axonal Injury (1)
Evidence codes: ISO sequence orthology

Genes annotated directly (1):
- S100b (S100 calcium binding protein B): ISO from CTD PMID:30076900

Further genes annotated to more specific terms (1):
Aqp4
